GO term: katanin complex
Species: Mus musculus
Database: Gene Ontology annotations
Description: A complex possessing an activity that couples ATP hydrolysis to the severing of microtubules; usually a heterodimer comprising a catalytic subunit (often 60kDa) and a regulatory subunit (often 80 kDa).
Identifier: GO:0008352
Parent terms: is a microtubule associated complex; part of microtubule organizing center
Aspect: cellular component
Evidence codes: IBA biological aspect of ancestor; IEA electronic annotation; ISO sequence orthology

Genes annotated directly (4):
- Katnal1 (katanin p60 subunit A-like 1): part of, IEA; ISO
- Katnb1 (katanin p80 (WD40-containing) subunit B 1): part of, IEA; ISO; IBA
- Katna1 (katanin p60 (ATPase-containing) subunit A1): part of, ISO
- Katnbl1 (katanin p80 subunit B like 1): part of, IBA; IEA; ISO
